# sialic acid transport

Organism: Arabidopsis thaliana
Source: Gene Ontology annotations
Aspect: biological process
Evidence codes: IBA biological aspect of ancestor; IDA direct assay; ISS sequence or structural similarity

The directed movement of sialic acid into, out of or within a cell, or between cells, by means of some agent such as a transporter or pore.

Genes annotated directly (1):
- AT5G41760 (Nucleotide-sugar transporter family protein): involved in, IDA PMID:18258224; IBA

Genes annotated directly: involved in, ISS (4):
AT2G43240, AT4G35335, AT5G65000, UTR6

Identifier: GO:0015739
Parent terms: is a carboxylic acid transport
